Plethodon yonahlossee: curated Gene Ontology annotations
Source: UniProt-GOA
Evidence codes: ISS sequence or structural similarity

mitochondrial inner membrane (cellular component, GO:0005743)
- mt-cyb (Cytochrome b): located in, ISS
